Organism: Homo sapiens
Source: Human Protein Atlas

Genes (94):
FBN1, INSL5, RETNLB, UCN, TG, CALCA, NPPB, FNDC5, SCT, SST, GAST, CCK, GH1, ANGPTL8, CRH, INHA, NPPA, CGA, GCG, UTS2B, INSL6, RLN3, PRLH, APELA, AVP,
IAPP, PYY, INHBE, INHBB, UCN3, GNRH2, SPX, GNRH1, LHB, INSL4, CGB1, STC2, GHRL, RLN2, GAL, CSH2, POMC, GPHA2, CSH1, INHBA, TSHB, FSHB, TRH, CSHL1, KL,
CORT, HAMP, FBN2, STC1, ADIPOQ, UTS2, TOR2A, VIP, PMCH, MLN, OXT, PTHLH, UCN2, PTH, CGB8, GH2, CCN3, GIP, APLN, CGB2, ADM2, GPHB5, COPA, BGLAP, INSL3,
TTR, ERFE, INS, ADM, CALCB, NPPC, RLN1, RETN, CGB5, GALP, PRL, METRNL, ADCYAP1, PPY, OSTN, CGB3, IGF2, INHBC, EPO

Gene class: Hormone
